trans-synaptic signaling by BDNF modulating synaptic transmission
Homo sapiens, miEAA, miRPathDB GO Biological process mature

microRNAs (1):
- hsa-miR-204-5p
